Gene list: tph1
Species: Homo sapiens
Database: Harmonizome dataset GeneRIF Biological Term Annotations
Description: tryptophan hydroxylase 1. This gene encodes a member of the aromatic amino acid hydroxylase family. The encoded protein catalyzes the first and rate limiting step in the biosynthesis of serotonin, an important hormone and neurotransmitter. Mutations in this gene have been associated with an elevated risk for a variety of diseases and disorders, including schizophrenia, somatic anxiety, anger-related traits, bipolar disorder, suicidal behavior, addictions, and others.[provided by RefSeq, Apr 2009] (NCBI Entrez Gene Database, 7166)
Set type: biological term
Association: gene-biological term associations from literature-supported statements describing functions of genes
Measurement: association by literature curation

Genes (17):
TPH2, DKK1, TPH1, HTR2B, HTR2A, HTR5A, ADORA2B, TH, ASCL1, SLC6A4, COMT, HTR3A, HTR1B, MAOA, HTR6, HTR1A, HTR4
